Gene set: MP_UTERUS_ATROPHY
Species: Mus musculus
Database: MSigDB 2026.2.Mm, Mammalian Phenotype Ontology
Description: acquired diminution of the size of the uterus associated with wasting as from death and reabsorption of cells, diminished cellular proliferation, decreased cellular volume, pressure, ischemia, malnutrition, reduced function or malfunction, or hormonal changes
Exact source: MP:0004894

Members (9):
- Apc (APC, WNT signaling pathway regulator)
- Cdk2 (cyclin dependent kinase 2)
- Cdkn1c (cyclin dependent kinase inhibitor 1C)
- Cyp7b1 (cytochrome P450, family 7, subfamily b, polypeptide 1)
- Fshr (follicle stimulating hormone receptor)
- Kl (klotho)
- Lhx9 (LIM homeobox protein 9)
- Npc1 (NPC intracellular cholesterol transporter 1)
- Prokr2 (prokineticin receptor 2)
